disorganized retinal outer nuclear layer
Mus musculus (genes given as human orthologs), Harmonizome dataset MPO Gene-Phenotype Associations

derangement of the normal pattern of the retinal layer that contains the nuclei and cell bodies of rods and cones (Mammalian Phenotype Ontology, MP_0008516)

Link: http://www.informatics.jax.org/searches/Phat.cgi?id=MP:0008516
Set type: phenotype
Association: gene-phenotype associations from phenotyping studies of knockout mice
Measurement: association by various assays depending on phenotype

Genes (11):
- ASIC3 (acid sensing ion channel subunit 3)
- LGR4 (leucine rich repeat containing G protein-coupled receptor 4)
- LRP5 (LDL receptor related protein 5)
- MAP1B (microtubule associated protein 1B)
- NR2E1 (nuclear receptor subfamily 2 group E member 1)
- NR2E3 (nuclear receptor subfamily 2 group E member 3)
- PRPH2 (peripherin 2)
- RHO (rhodopsin)
- RPL24 (ribosomal protein L24)
- RS1 (retinoschisin 1)
- SIRT1 (sirtuin 1)
